Organism: Homo sapiens
Source: Harmonizome dataset Pathway Commons Protein-Protein Interactions
Set type: interacting protein
Association: protein-protein associations from low-throughput or high-throughput protein-protein interaction data
Measurement: association by data aggregation

Genes (7):
- ITIH4 (inter-alpha-trypsin inhibitor heavy chain 4)
- HSPA5 (heat shock protein family A (Hsp70) member 5)
- ABHD16A (abhydrolase domain containing 16A, phospholipase)
- SERPINA3 (serpin family A member 3)
- UBC (ubiquitin C)
- LMNA (lamin A/C)
- MT1H (metallothionein 1H)

Gene list: DNAJC1
DnaJ (Hsp40) homolog, subfamily C, member 1.  (NCBI Entrez Gene Database, 64215)
Link: http://www.ncbi.nlm.nih.gov/gene/64215
